Gene list: PMC9800263-mmc2.xlsx-Down In Lipo SCM Vs Lipo SFM-Gene Name
Species: Homo sapiens
Database: Enrichr library Rummagene signatures
Study: PMC9800263
Set type: gene sets mined from supplementary tables of open-access papers
Resource: https://rummagene.com/

Labelled down (1463):
AARD, AASS, ABCA1, ABCA5, ABCA6, ABCA9, ABCB5, ABCC9, ABHD1, ABRAXAS1, ACAT2, ACBD7, ACE2, ACKR2, ACKR4, ACP3, ACSL3, ACSL5, ACVRL1, ADAMTS17, ADAMTS4, ADAMTSL2, ADARB2, ADCY2, ADGRB3,
ADGRF1, ADGRG4, ADH4, ADIPOQ, ADRA1A, AFF3, AFP, AGBL2, AGBL5, AGMO, AGO2, AGR2, AICDA, AIG1, AIPL1, AIRE, AKR1B10, AKR1B15, AKR1D1, AKR1E2, ALDH3A1, ALDH3A2, ALDH8A1, ALG1, ALG1L2,
ALOX12, AMER3, AMY1A, AMY1B, AMY1C, AMY2A, AMY2B, ANG, ANGPT1, ANGPT2, ANGPTL6, ANKAR, ANKK1, ANKRD12, ANKRD31, ANKRD40CL, ANKRD45, ANKS1B, ANKS4B, AP4S1, APOBEC3B, APOBEC3D, APOBEC3F, APOBEC3G, APOBEC3H,
APOD, APOF, APOL1, APOL2, APOM, AQP6, ARG2, ARHGAP15, ARHGAP26, ARHGAP42, ARHGEF38, ARID4A, ARID4B, ARL11, ARL14EP, ARMCX4, ARMH4, ARPP21, ASAH2, ASB11, ASB4, ASMT, ASZ1, ATAD3A, ATAD3B,
ATAD3C, ATCAY, ATG9B, ATOSA, ATP1B2, ATP1B4, ATP6V0D2, ATP6V1C2, ATXN3, AVIL, AVPR1A, B3GALT1, B3GALT5, B3GAT2, BAAT, BBIP1, BBOF1, BCAS1, BCL2L14, BCL2L15, BCO1, BEND2, BEST1, BHMT2, BMP3,
BMP6, BMP8A, BMP8B, BNIPL, BRDT, BRICD5, BRINP2, BRIP1, BTBD8, BUB1B-PAK6, C1QTNF2, C1QTNF3, C1QTNF6, C1QTNF9, C1QTNF9B, C1RL, C2CD4A, C3, C4A, C4B, C4B_2, C5, C7, CA5B, CABP4,
CABP7, CACNB2, CACNG8, CADM2, CADPS2, CAGE1, CALCRL, CALHM1, CALN1, CAPN12, CAPN3, CARF, CASKIN1, CASP1, CASP14, CASP8, CASS4, CAST, CATSPERE, CATSPERT, CAVIN1, CBLB, CBLN3, CC2D2B, CCAR1,
CCDC121, CCDC125, CCDC146, CCDC148, CCDC152, CCDC160, CCDC170, CCDC175, CCDC191, CCDC198, CCDC30, CCDC39, CCDC50, CCDC73, CCDC8, CCDC90B, CCL22, CCL5, CCNL1, CCR6, CCSER1, CD160, CD1D, CD209, CD28,
CD300LG, CD36, CD3G, CD7, CD74, CD80, CD84, CD96, CDC14A, CDC14B, CDC14C, CDH12, CDH23, CDH8, CDKN2A, CDKN2B, CEACAM1, CEACAM21, CEACAM5, CEACAM6, CEACAM7, CEMIP, CEP126, CEP95, CERKL,
CFAP126, CFAP157, CFAP300, CFAP53, CFAP69, CFAP70, CFAP73, CFAP74, CFAP91, CFB, CFH, CGNL1, CGREF1, CHP2, CHRNA1, CHRNE, CHST1, CHST5, CHST6, CIDEB, CIITA, CIRSR, CISD3, CLCN1, CLDN1,
CLDN10, CLDN16, CLDN19, CLDN22, CLEC2D, CLEC4E, CLEC7A, CLIP3, CLK1, CLK4, CLVS1, CNGA1, CNGB1, CNTD1, CNTN2, COBLL1, COL2A1, COL3A1, COL8A1, COX6B2, CP, CPSF4L, CR1, CR1L, CRABP1,
CREB3L1, CREB5, CREBRF, CRIPT, CRPPA, CRTAM, CRYBG1, CSF2RA, CSPG5, CSRNP3, CTAGE1, CTAGE15, CTAGE4, CTAGE6, CTAGE8, CTAGE9, CTCFL, CTNNA1, CTSO, CTSS, CTTNBP2NL, CUBN, CXADR, CXCL10, CXCL11,
CXCL9, CXCR2, CXCR5, CXXC4, CYBB, CYP1A1, CYP1A2, CYP20A1, CYP2B6, CYP2W1, CYP3A5, CYP4A11, CYP4A22, CYP4V2, CYP51A1, CYP8B1, DACH1, DAND5, DBI, DCAF8L1, DCAF8L2, DCDC2, DCLRE1C, DCX, DDT,
DDTL, DDX52, DENND1B, DGKB, DIPK2B, DMBX1, DMC1, DNAAF11, DNAAF4, DNAAF6, DNAH10, DNAH11, DNAH12, DNAH17, DNAH7, DNAH8, DNAI4, DNAJB7, DNAJC5G, DNAL1, DNALI1, DNTTIP1, DOP1A, DPP4, DPPA4,
DPYSL5, DSC1, DSC2, DSC3, DSG3, DTHD1, DYDC1, DYNAP, EBAG9, EBF1, ECE2, ECT2L, EDIL3, EFCAB10, EID2B, ELAPOR1, ELF5, ELMO1, ELMOD1, ELOVL7, EMC2, EMCN, EME1, EMILIN3, EML6,
ENPP6, EPHA4, ERBB4, EREG, ERICH3, ERN2, ESRRB, EXOC3L2, F2R, F2RL1, F2RL2, F2RL3, F3, F5, FAAP24, FABP3, FADS6, FAM131B, FAM135A, FAM20A, FAM227A, FAM227B, FAM76A, FANCD2OS, FANCL,
FAP, FAS, FAT3, FBXL13, FBXL20, FBXL22, FBXO17, FBXO40, FBXW10, FBXW10B, FCGR1A, FCGR1BP, FCGR2A, FCGR2B, FCGR2C, FCGR3A, FCGR3B, FDFT1, FEZ1, FFAR2, FFAR4, FGB, FGD4, FGD6, FGF14,
FGFBP1, FGFR2, FGL2, FHAD1, FHDC1, FIGNL1, FLACC1, FLG2, FLT1, FLT4, FMC1, FMC1-LUC7L2, FNDC3A, FOXD4, FOXD4L1, FOXD4L3, FOXD4L4, FOXD4L5, FOXD4L6, FOXH1, FOXO3, FOXP3, FRMPD1, FUT1, FUT2,
FUT2BP, FUT9, FUZ, FYB1, G6PC1, GABRR1, GALC, GALNT15, GAS7, GBP1, GBP2, GBP3, GBP4, GBP7, GCC2, GDNF, GFRAL, GGPS1, GGT6, GJA5, GK5, GLB1L, GLB1L3, GLDN, GLRA2,
GLUL, GMCL1, GMCL2, GNAL, GNG4, GORAB, GP2, GP6, GPAT2, GPLD1, GPR12, GPR155, GPR37L1, GPR65, GPR82, GRAMD2B, GRID2, GRIK2, GRIP2, GRK3, GRM4, GRM6, GSDMA, GSDMC, GSG1,
GSTT2, GSTT2B, GTF2H2, GTF2H2C, GTF2H2C_2, GYPA, GYPB, GYPE, H1-2, H1-4, H2BC13, H3C13, H3C14, H3C15, H4C1, H4C11, H4C12, H4C13, H4C14, H4C15, H4C16, H4C2, H4C3, H4C4, H4C5,
H4C6, H4C8, H4C9, HAPLN1, HAVCR2, HBB, HBD, HBP1, HCN1, HEATR4, HELB, HFE, HGF, HIF3A, HIVEP3, HLA-DOA, HMGCR, HMGCS1, HNRNPR, HOGA1, HPCA, HPGD, HRH4, HSCB, HSD17B13,
HTR2A, HTR3B, HTRA4, HUNK, HVCN1, HYAL1, HYAL4, IAPP, IBA57, ICA1L, ICAM1, ICAM2, ICAM4, IDO1, IFIH1, IFNA1, IFNA10, IFNA13, IFNA14, IFNA16, IFNA17, IFNA2, IFNA21, IFNA4, IFNA5,
IFNA6, IFNA7, IFNA8, IFNB1, IFNE, IFNL1, IFNL2, IFNL3, IFT20, IFT38, IFT74, IGF1, IGFBP7, IGFBPL1, IGSF11, IKZF3, IL10, IL12RB1, IL15, IL16, IL18BP, IL1A, IL1B, IL21R, IL23R,
IL2RA, IL31RA, IL34, INCA1, ING2, INMT, INSIG1, IPCEF1, IQCN, IQGAP2, IQSEC2, IRAK3, IRF1, IRGM, ITGAL, ITGAX, ITGB8, ITIH5, IYD, JAK2, JAKMIP2, JAM2, JMJD1C, KANK4, KANSL1L,
KBTBD12, KCNA7, KCND2, KCNE3, KCNE4, KCNH6, KCNIP2, KCNIP4, KCNJ2, KCNJ3, KCNJ5, KCNK10, KCNK3, KCNMB4, KCNN2, KCNN3, KCNQ5, KCNV1, KDM5B, KDM6A, KIAA1614, KIF5C, KIN, KLB, KLHL30,
KLHL4, KLHL6, KLK10, KLK4, KLK7, KLRD1, KLRG1, KMO, KMT2E, KNG1, KRABD5, KRT15, KRT20, KRT6A, KRT6B, KRT6C, KRT85, KYNU, L1TD1, LAMP3, LANCL3, LARP7, LAX1, LBHD1, LCA5L,
LCORL, LCTL, LDB3, LDHAL6A, LDHAL6B, LDLR, LDLRAD1, LDLRAD2, LEKR1, LENG9, LEP, LEPR, LGR5, LGSN, LHFPL5, LHX4, LIAS, LIFR, LILRA1, LILRA2, LILRA3, LILRA4, LILRA5, LILRA6, LILRB1,
LILRB2, LILRB5, LIMCH1, LIN28A, LIPG, LIX1, LMNTD1, LMO7, LMOD3, LMX1B, LOX, LOXL3, LPAR6, LPIN1, LRAT, LRG1, LRMDA, LRP1B, LRRC19, LRRC2, LRRC24, LRRC25, LRRC27, LRRC28, LRRC31,
LRRC39, LRRC4C, LRRC69, LRRC74B, LRRIQ1, LRRN4CL, LRTOMT, LSMEM2, LURAP1, LUZP2, LYPD1, LYPD5, LYZ, LZTFL1, LZTS1, M1AP, MAB21L3, MACC1, MACROD2, MAGEA10, MAGEA11, MAGEA3, MAGEA4, MAGEA6, MAGEA8,
MAGEA9, MAGEA9B, MAGEB6, MAGEB6B, MAK, MAL2, MAML2, MAP1LC3B, MAP1LC3B2, MAP2, MAP3K13, MAP3K15, MAP3K8, MAP7D3, MAPK8, MARVELD3, MASP2, MCMDC2, MCTP2, MDK, MEFV, MEIG1, MEIOB, METTL21A, MFAP4,
MFSD11, MGAT4A, MIA2, MIA3, MILR1, MINDY3, MISFA, MKRN2OS, MLANA, MLLT3, MMD2, MMEL1, MMP1, MMP13, MMP19, MMP24, MNDA, MOG, MORN3, MPIG6B, MPL, MPPED2, MR1, MRAP, MRGPRX2,
MRGPRX3, MRNIP, MROH8, MS4A10, MS4A2, MS4A7, MSI2, MSMO1, MTMR7, MTUS1, MUC1, MUC16, MUC2, MUC5B, MUC6, MXD3, MYH11, MYH15, MYL10, MYLK3, MYLK4, MYO15B, MYO3B, MYOM3, MYOT,
MYOZ3, N4BP2L2, NAALADL2, NAIP, NANOG, NANOGP1, NANOGP8, NANOS1, NCCRP1, NCMAP, NDST3, NDUFB1, NEBL, NECAB1, NEDD9, NEK8, NELL2, NFAM1, NFATC2, NKD1, NKPD1, NLRC3, NLRP12, NLRP3, NMNAT2,
NMUR1, NNMT, NOL4, NOS1, NOS3, NOX4, NPAS3, NPFFR2, NPHS1, NPY1R, NR1D1, NR5A2, NREP, NRIP2, NRIP3, NRSN1, NSUN3, NT5C1B, NT5C1B-RDH14, NTNG1, NTRK2, NUB1, NUDT17, NUDT4, NUDT5,
NUDT6, NUDT7, NUGGC, NUPR1, NUTM2A, NUTM2B, NUTM2D, NUTM2E, NUTM2F, NUTM2G, NWD1, NXNL2, NXPE2, NYAP2, OAZ3, ODAPH, OGFRL1, OLAH, OLFML1, OPN1SW, OPRK1, OPTN, OR51E2, ORC4, OTUD6A,
PABIR3, PAK6, PANK2, PARD3B, PATE2, PATE4, PBLD, PCDH11X, PCDH11Y, PCGF5, PCSK9, PCYT1B, PDC, PDE10A, PDE11A, PDE4B, PDE4C, PDE6B, PDE7B, PDE8B, PDK4, PDZD7, PDZD9, PDZK1, PDZK1P1,
PECAM1, PEX5L, PGAM2, PHACTR3, PHC1, PHF14, PHF3, PHKG1, PHYHD1, PI15, PIBF1, PIEZO2, PIGF, PIH1D2, PIK3R3, PIPOX, PIWIL2, PKD2L2, PKIB, PKLR, PLA1A, PLA2G1B, PLA2G4A, PLA2G4C, PLA2G4E,
PLAC8, PLCB1, PLCL1, PLCXD3, PLD1, PLEKHH2, PLIN5, PLPPR3, PLPPR4, PLVAP, PLXDC1, PLXNC1, PMCH, PMCHL1, PMCHL2, PNMA8A, PNPLA1, PNPLA3, POLK, POLR1G, POLR3C, POPDC1, POU2AF1, POU5F1, POU5F1B,
PP2D1, PPEF2, PPIL6, PPL, PPM1E, PPM1K, PPM1N, PPP1R2, PPP1R2B, PPP1R2P1, PPP4R2, PPP4R4, PRAF2, PRAP1, PRB1, PRB2, PRB3, PRB4, PRELP, PRG4, PRH1, PRH2, PRKG1, PRKN, PRND,
PRR15, PRR23A, PRR23B, PRR23C, PRR27, PRRG4, PRSS54, PRXL2A, PSG1, PSG3, PSG4, PSG6, PSG7, PSG8, PSG9, PSMF1, PTAFR, PTGDR2, PTGES3L, PTGIS, PTN, PTPRB, PTPRC, PTPRD, PTX3,
PXMP4, PYHIN1, PYROXD1, QPCTL, QPRT, QRFPR, RAB30, RAB39A, RABGAP1L, RAET1E, RAET1G, RAET1L, RANBP2, RANBP3L, RAPGEF5, RASGRP4, RBM26, RBM34, RBM41, RBM44, RBM48, RBM7, RBMS3, RBP1, RD3,
REG4, RGP1, RGS17, RGS2, RGS5, RGS6, RHBDL2, RHBG, RHCE, RHD, RHOJ, RIBC1, RINL, RIPOR2, RIPPLY3, RNASE4, RND1, RNF125, RNF207, RNF217, RNF222, RNF227, RNF39, RNF43, ROCK2,
RORA, RPAIN, RPE65, RSKR, RSPH1, RSPH10B, RSPH10B2, RTL9, RUFY4, S100A6, SAA1, SAA2, SACK1B, SACK1E, SAMD11, SAMD15, SARM1, SATB1, SATL1, SAXO2, SBSPON, SCAI, SCARA5, SCARF1, SCD,
SCG2, SCG3, SCIMP, SCIN, SCML4, SCN11A, SCN2A, SCN2B, SCN3A, SCN3B, SDK2, SEC14L5, SEC16B, SELENOK, SEMA3C, SEMA3D, SEPTIN14, SEPTIN4, SERF1A, SERF1B, SERINC4, SERPINB1, SERPINE3, SERPING1, SERPINI1,
SETDB2, SFTPB, SFXN2, SGTB, SHE, SHISA3, SHROOM4, SHTN1, SIAH3, SIGLEC10, SIGLEC11, SIGLEC14, SIGLEC16, SIGLEC5, SIPA1L2, SKIDA1, SKOR1, SLA2, SLAMF6, SLAMF7, SLC12A2, SLC12A5, SLC12A6, SLC14A2, SLC15A1,
SLC15A2, SLC16A12, SLC16A4, SLC19A3, SLC1A2, SLC22A10, SLC22A25, SLC22A9, SLC23A1, SLC24A2, SLC24A4, SLC24A5, SLC25A34, SLC25A51, SLC25A52, SLC25A53, SLC26A4, SLC26A5, SLC28A2, SLC2A13, SLC2A14, SLC2A3, SLC2A4, SLC30A8, SLC35F1,
SLC36A2, SLC3A1, SLC44A4, SLC4A1, SLC52A1, SLC52A2, SLC5A2, SLC5A5, SLC6A20, SLC6A4, SLC71A1, SLC7A14, SLC9B1, SLCO1C1, SLCO4C1, SLFN5, SLITRK6, SLK, SMAD9, SMIM11, SMIM14, SMIM17, SMIM31, SMIM5, SMTNL1,
SNRPD3, SNTN, SNURF, SNX2, SNX20, SNX22, SOD2, SPAG6, SPARC, SPATA6L, SPDYA, SPDYE4, SPEF2, SPIB, SPINK5, SPNS2, SPRN, SPTSSB, SQLE, SRGAP2, SRGAP3, SRL, SRR, SRRM4, SRSF12,
SSC5D, SSTR2, SSX1, SSX2, SSX2B, SSX3, SSX4, SSX4B, SSX5, SSX6P, SSX7, SSX8P, SSX9P, ST6GAL1, ST6GALNAC2, ST8SIA1, STAB1, STAC2, STAR, STARD4, STAT3, STEAP4, STX1B, SULF1, SULT1C2,
SULT1E1, SULT2A1, SV2B, SWSAP1, SWT1, SYCE2, SYCP2, SYCP3, SYDE2, SYNC, SYNPO2L, SYT11, SYT13, SYT15, SYT15B, TAF1, TAF1D, TAF1L, TAF9, TAT, TAX1BP1, TBC1D19, TBC1D32, TCF7L2, TDRD1,
TECRL, TEDDM1, TENM1, TESPA1, TET2, TEX101, TEX9, TFDP2, TFF3, TFPI, TGS1, THEMIS, THSD7A, TIAM2, TINCR, TIPE3, TLCD2, TLDC2, TLL1, TLL2, TLR7, TMEM106A, TMEM119, TMEM120B, TMEM130,
TMEM154, TMEM156, TMEM184A, TMEM213, TMEM217, TMEM217B, TMEM236, TMEM59, TMF1, TMOD1, TMPRSS11B, TMPRSS3, TMTC1, TNFAIP6, TNFRSF9, TNFSF13B, TNFSF14, TNFSF15, TNFSF18, TNIP1, TNIP3, TNXA, TNXB, TOMM20L, TOMT,
TOR1AIP2, TP53TG5, TPT1, TPT1P8, TRAF1, TRAF3IP3, TRAPPC13, TRAPPC2, TRIB2, TRIM2, TRIM31, TRIM61, TRMT9B, TRPM1, TRPM6, TRPM8, TSHZ2, TSLIG3B, TSPAN14, TSPAN8, TSPEAR, TSSK2, TSSK4, TSTD3P, TTBK1,
TTC16, TTC32, TTLL3, TVP23A, TVP23B, TVP23C, TVP23C-CDRT4, UBE2D3, UBE2QL1, UBR2, UCHL5, UGT2A1, ULBP1, ULBP2, ULBP3, UNC13A, UNC79, UNK, USP29, USP50, UTS2, UTS2B, UTY, VAV3, VIPR2,
VRTN, VSIG1, VSTM4, VSTM5, VWA2, VWA5B2, WARS1, WDR72, WDR97, WFDC3, WFDC8, WNK3, XAF1, XK, XKR5, XPNPEP3, YPEL1, ZBBX, ZBP1, ZBTB3, ZBTB8A, ZC3H12B, ZC3H12D, ZC3H6, ZDHHC15,
ZDHHC17, ZEB2, ZFP14, ZFP3, ZFP30, ZFP42, ZFR2, ZG16, ZIK1, ZKSCAN7, ZMAT1, ZMYM5, ZMYND15, ZNF107, ZNF117, ZNF124, ZNF136, ZNF160, ZNF208, ZNF235, ZNF248, ZNF25, ZNF280D, ZNF292, ZNF333,
ZNF347, ZNF382, ZNF471, ZNF483, ZNF486, ZNF490, ZNF493, ZNF506, ZNF566, ZNF595, ZNF600, ZNF607, ZNF608, ZNF655, ZNF665, ZNF670, ZNF679, ZNF704, ZNF708, ZNF709, ZNF716, ZNF718, ZNF722, ZNF726, ZNF728,
ZNF729, ZNF732, ZNF735, ZNF791, ZNF804A, ZNF852, ZNF878, ZNF880, ZNF90, ZNF91, ZNF99, ZSCAN12, ZYG11A
